Relations of Homo sapiens NXPH4 in curated interaction databases, through Pathway Commons

NXPH4 interacts with ARSA (BioGRID) [PMID 33961781]; C1QTNF7 (BioGRID) [PMID 33961781]; C1orf54 (BioGRID) [PMID 33961781]; CST9L (BioGRID) [PMID 33961781]; DEFA1 (IntAct/BioGRID) [PMID 28514442, 33961781]; DEFA1B (IntAct/BioGRID) [PMID 28514442, 33961781]; ECEL1 (BioGRID) [PMID 33961781]; EFNA2 (BioGRID) [PMID 33961781]; EPHA7 (BioGRID) [PMID 33961781]; GAA (BioGRID) [PMID 33961781]; GPIHBP1 (BioGRID) [PMID 33961781]; HLA-DRA (BioGRID) [PMID 33961781]; HNRNPL (BioGRID) [PMID 28611215]; KLK15 (BioGRID) [PMID 33961781]; LCN9 (BioGRID) [PMID 33961781]; LRP1 (BioGRID) [PMID 33961781]; LY6H (BioGRID) [PMID 33961781]; LY86 (BioGRID) [PMID 33961781]; MFAP4 (BioGRID) [PMID 33961781]; MMP26 (BioGRID) [PMID 33961781]; NAAA (BioGRID) [PMID 26186194, 33961781]; NAGA (BioGRID) [PMID 33961781]; OIT3 (BioGRID) [PMID 33961781]; PCDHB3 (BioGRID) [PMID 33961781]; PLD6 (BioGRID) [PMID 35007762].
NXPH4 interacts with PON2 (BioGRID) [PMID 26186194, 33961781]; PRG2 (BioGRID) [PMID 33961781]; PSCA (BioGRID) [PMID 33961781]; RHOU (BioGRID) [PMID 26598620]; SCGB2A2 (BioGRID) [PMID 33961781]; SDF2L1 (BioGRID) [PMID 33961781]; SFTPA2 (BioGRID) [PMID 33961781]; TMPRSS4 (BioGRID) [PMID 34709727]; UBC (BioGRID) [PMID 28190767].